GO term: tetrahydrofolate interconversion
Species: Aspergillus nidulans FGSC A4
Database: Gene Ontology annotations
Description: The chemical reactions and pathways by which one-carbon (C1) units are transferred between tetrahydrofolate molecules, to synthesize other tetrahydrofolate molecules.
Identifier: GO:0035999
Synonyms: folate cycle; folate transformations
Parent terms: is a one-carbon metabolic process; is a tetrahydrofolate biosynthetic process
Aspect: biological process
Evidence codes: IBA biological aspect of ancestor; IEA electronic annotation

Genes annotated directly (6):
- ANIA_03058 (glycine hydroxymethyltransferase SHM2): involved in, IEA
- ANIA_08215 (methylenetetrahydrofolate reductase (NAD(P)H) MET12): involved in, IBA; IEA
- ANIA_02998 (C-1-tetrahydrofolate synthase): involved in, IBA; IEA
- ANIA_05883 (methylenetetrahydrofolate reductase (NAD(P)H) MET13): involved in, IBA; IEA
- ANIA_10745 (serine hydroxymethyltransferase): involved in, IEA
- ANIA_01524 (methylenetetrahydrofolate dehydrogenase (NAD(+))): involved in, IEA
